Transcription factor: HMGA1 (high mobility group AT-hook 1)
Species: Homo sapiens
Database: ChEA3 tissue library, ovary
Content: genes co-expressed with the factor in samples of this tissue

Co-expressed genes (300):
PXN, CDC20, FOSL1, TK1, WDR5, PSME3, TEAD4, COTL1, UBE2S, PA2G4, FABP5P7, MRPS2, MPRIP, TUBB4B, TCOF1, KHSRP, PLK1, ENTR1, CCDC86, GRWD1, ANKRD63, YKT6, RRS1, GNGT2, RRP7A,
PRMT5, TUBG1, PTBP1, NUDC, CTPS1, PHF19, TUBA1C, RPRML, CATSPERZ, CDC37, SLC52A2, BUB1, CDCA8, NKX2-8, PKMYT1, RECQL4, TYMS, CHTF8, RCC1, AMOTL2, SSRP1, GPRIN1, LAYN, DCUN1D5, EIF5A,
CDC6, PROSER2, C11orf68, PRR11, SNRPB, SNAPC2, CDK2, HNRNPM, UBE2SP2, KIF2C, MYEOV, GAPDH, TPD52L2, CCT7, TNFRSF12A, CLUH, HMGB3P13, NLE1, TAX1BP3, CORO1C, RPL23AP97, EEF1D, PRDM13, CDC42EP2, LY6K,
FOXM1, DRAP1, LIMA1, PSMD2, ADRB2, MED22, SGTA, UHRF1, TMEM177, MRPL38, MRTO4, TONSL, GEMIN4, FOXD1, BCL2L12, RP11-573D15.1, GTSE1, C9orf40, FABP5, RUVBL2, MCM4, KRTAP2-3, NKX2-1, PNP, CDCA5,
RPA1, BOP1, CHRAC1, ATAD3A, LMNB2, PPIF, UBE2G1, TMEM109, GNA15, EBNA1BP2, KIF18B, RAC1, PIGW, NLRP10, SMPD4, DHX33, PELP1, ELOVL2, TACC3, WDR46, TEX261, NETO2, LRRC59, UBE2J1, DDX56,
SACK1G, NUP93, UTP4, EIF3J, PSMA2P3, FHL2, VSTM1, SNRPA, GABRA5, MT2A, CAVIN1, POLR1E, DAZAP1, SMTN, ZWINT, SAE1, EIF3B, PPRC1, SLC7A6, PRPS1, MCIDAS, BARHL2, SUPT16H, CDT1, SLX9,
MED19, EHD1, HNRNPF, KPTN, AGPAT2, TMEM185B, FXR2, FEZ2, CS, EMC8, MAF1, SEH1L, EMC6, SYNCRIP, NKX3-2, MAEA, UCHL1, PTTG1, MRPL37, AP2S1, TSR1, JPT1, FUBP3, LA16C-349E11.1, TIMM22,
GTPBP4, SLC25A3, NOC4L, FEN1, AP2M1, UNG, HSPA9P1, NCAPG2, CCNB1, TOMM40, METAP2, WRAP53, RHOBTB3, BATF3, HNRNPAB, CENPO, SIGMAR1, NPW, RP11-529F4.1, NCLN, ACTN1, CDCA4, SERPINB7, OVCA2, MRPS9,
IMPDH2, CTDNEP1, PLD6, WDR77, HMGA1P3, SRP68, FDX1P1, FXN, YWHAH, MRM3, COCH, HNRNPA1P8, DNMT1, NIP7, RPL36AP15, MYO1C, PITX1, COX6A1P2, NMT1, HSF1, HSPB2, RPL27, SRSF2, RAP1GAP2, RRP36,
RRM2, LINC00265-2P, PRMT1, PTPN1, WNT5B, NT5C, RNPS1, UBE2C, LIG1, MAFA, EIF3G, SMARCD1, BAX, CHMP1A, RAN, ADORA2B, ZMYND19, PPM1G, RPL41P2, POLR3G, EXOSC9, KPNA2, BIRC5, BAIAP2L2, TWIST2,
H2AX, KNSTRN, GATAD2A, NFKBIL1, CDCA7L, PRPF8, GS1-184P14.2, CCDC137, FJX1, SNF8, EXOSC4, SNRPC, PWP1, H2AZ1, TRIM58, RP11-641D5.1, PSMD3, HMGN2P6, AP000936.1, CCN1, RBM17, CDV3, POP1, CTD-2054N24.1, AC091654.7,
AXL, MAP2K3, SFTA3, GNPNAT1, RP11-34P1.2, ODC1, NRGN, RP11-215A19.2, HDAC3, ZYX, MARCHF4, PRPF4, TPM3, DKC1, VARS1, TMEM70, PLEK2, PRPF19, E2F4, CDC45, SHPK, MKRN2, PSMC3IP, EIF3FP3, METTL1
